Gene set: A427
Species: Homo sapiens
Database: Enrichr library DepMap CRISPR GeneDependency CellLines 2023
Set type: genes whose CRISPR knockout reduces the fitness of a cancer cell line
Resource: https://depmap.org/

Genes (272):
AAAS, ADRM1, AGAP2, AHNAK, ARL10, ASF1B, ATP1B3, ATP23, ATP5ME, ATP5PO, B4GALNT2, BAP1, BCDIN3D, BCS1L, BICD1, BMF, C12orf56, C16orf86, C17orf58, C1QBP, C9orf78, CA5A, CABP4, CBX1, CCDC88B,
CCNT1, CDC42SE1, CEPT1, CERS2, CHCHD10, CHKA, CHTF8, CHTOP, CIART, CLK2, COX4I1, COX6B1, CPAMD8, CPOX, CRYGD, CSPG5, CSTA, CTAGE9, CTNNB1, CYP27B1, DDN, DEPDC1, DIP2B, DNAJA1, DPM2,
DVL3, EDC4, EIF3L, ELMOD3, EMC4, ENSA, EPB42, EPOP, ERAL1, EXT1, F11R, FAF2, FAM50A, FDFT1, FERMT3, FGFR1, FOSL1, FOXN4, GATAD2A, GLI1, GMNN, GOLGA6B, GOLGA6L6, GOLGA8M, GOLGA8N,
GOT2, GRSF1, GZMH, H3-3B, HAPLN4, HAPSTR1, HJV, HK2, HNRNPA1L2, HNRNPF, HNRNPR, HNRNPUL2, HORMAD1, HOXC10, HOXC5, HSD17B10, IFT57, INHBE, ISYNA1, ITGA7, ITGAV, JMJD6, JUNB, KATNB1, KCTD10,
KIAA1143, KIF14, KIFBP, KLF5, KLF6, KMT2D, KRAS, KRT71, LAMTOR4, LENG8, LRP5, LRRC37A3, LSM12, LSS, LST1, MARCHF5, MBTPS2, MDM2, METTL15, METTL17, MINDY1, MPV17L2, MRPL12, MRPL16, MRPL17,
MRPL2, MRPL24, MRPL3, MRPL50, MRPL58, MRPS18B, MRPS26, MRPS27, MRPS7, MRPS9, MT1X, MTX3, MYG1, NAALADL1, NCKAP1, NCOA4, NDUFA6, NDUFA8, NDUFB11, NDUFB4, NDUFB6, NDUFS1, NDUFS2, NFKBIE, NPAS4,
NRBF2, NUDT17, NUP58, NUTM2A, OR1E2, OR4C46, OR5K3, OR7G2, OR8I2, OS9, PARL, PARS2, PBX2, PCED1B, PCNP, PDE12, PDSS1, PDZK1, PGM5, PIGH, PIN4, PLA2G4D, PLEKHM1, POLE3, POLE4,
POLQ, POLR2M, PPP1R1A, PPP1R3E, PPP2R5B, PRDX2, PRPF39, PRRC2A, PRUNE1, PSMG1, PSPC1, PSRC1, PTCH2, PTGFRN, PTK2, PYGM, RABL2A, RARS2, RASGRP2, RBM10, RBM5, RBP3, RCC1L, RCOR1, RDH5,
RELA, REV3L, RFX5, RGP1, RHOA, RNF103, RNF40, RPE65, RPRD2, RTN3, SC5D, SCAF4, SCNM1, SCYL1, SERF2, SETDB1, SINHCAF, SLC12A8, SLC25A10, SLC25A28, SLC25A5, SLC38A2, SMAGP, SMG8, SMS,
SPATA31A7, SPNS1, SQLE, SSBP3, STAMBP, STEEP1, STK40, STRIP1, SV2A, TACC3, TADA2A, TAF6L, TAMALIN, TBC1D10C, TEFM, TEKT2, THAP5, THOC6, TIPRL, TLN1, TMEM53, TMOD4, TMSB10, TNS2, TOMM70,
TOX4, TSFM, TUBA1A, TUFM, TWNK, TYRO3, UBE2J2, USP18, USP33, USP34, VOPP1, VTI1B, WASHC2C, XYLT2, YAP1, YJEFN3, YPEL1, ZBTB7A, ZFP69, ZNF143, ZNF217, ZNF658
